Set: crbn
Species: Homo sapiens
Database: Harmonizome dataset GeneRIF Biological Term Annotations
Description: cereblon. This gene encodes a protein related to the Lon protease protein family. In rodents and other mammals this gene product is found in the cytoplasm localized with a calcium channel membrane protein, and is thought to play a role in brain development. Mutations in this gene are associated with autosomal recessive nonsyndromic mental retardation. Multiple transcript variants encoding different isoforms have been found for this gene. [provided by RefSeq, Mar 2010] (NCBI Entrez Gene Database, 51185)
Set type: biological term
Association: gene-biological term associations from literature-supported statements describing functions of genes
Measurement: association by literature curation

Genes (6):
- CRBN (cereblon)
- KCNMA1 (potassium calcium-activated channel subfamily M alpha 1)
- PRKAA1 (protein kinase AMP-activated catalytic subunit alpha 1)
- IRF4 (interferon regulatory factor 4)
- DDB1 (damage specific DNA binding protein 1)
- PSMB4 (proteasome 20S subunit beta 4)
